Organism: Homo sapiens
Source: Enrichr library DisGeNET
Set type: genes associated with a disease
Resource: https://www.disgenet.org

Genes (104):
- TNFRSF12A (TNF receptor superfamily member 12A)
- EGFR (epidermal growth factor receptor)
- TEK (TEK receptor tyrosine kinase)
- CCL2 (C-C motif chemokine ligand 2)
- STAT3 (signal transducer and activator of transcription 3)
- GLI2 (GLI family zinc finger 2)
- FRG1-DT (FRG1 divergent transcript)
- CX3CR1 (C-X3-C motif chemokine receptor 1)
- PDGFA (platelet derived growth factor subunit A)
- MBD4 (methyl-CpG binding domain 4, DNA glycosylase)
- ARF6 (ARF GTPase 6)
- SHH (sonic hedgehog signaling molecule)
- CX3CL1 (C-X3-C motif chemokine ligand 1)
- MIR4689 (microRNA 4689)
- CHP1 (calcineurin like EF-hand protein 1)
- SULT1E1 (sulfotransferase family 1E member 1)
- PRF1 (perforin 1)
- EPHB2 (EPH receptor B2)
- MX1 (MX dynamin like GTPase 1)
- IGFBP3 (insulin like growth factor binding protein 3)
- HMGB1 (high mobility group box 1)
- NCAM1 (neural cell adhesion molecule 1)
- IGF1 (insulin like growth factor 1)
- SELE (selectin E)
- NR0B2 (nuclear receptor subfamily 0 group B member 2)
- WDR70 (WD repeat domain 70)
- CD14 (CD14 molecule)
- IL6 (interleukin 6)
- HGFAC (HGF activator)
- STX3 (syntaxin 3)
- DNMT1 (DNA methyltransferase 1)
- SERPINA1 (serpin family A member 1)
- MBD1 (methyl-CpG binding domain protein 1)
- RHOV (ras homolog family member V)
- DLK1 (delta like non-canonical Notch ligand 1)
- ADD3 (adducin 3)
- MIR4429 (microRNA 4429)
- RFX6 (regulatory factor X6)
- FCGR3A (Fc gamma receptor IIIa)
- HAMP (hepcidin antimicrobial peptide)
- RBFOX1 (RNA binding fox-1 homolog 1)
- RRAS (RAS related)
- NODAL (nodal growth differentiation factor)
- LINC02492 (long independently transcribed non-coding RNA 2492)
- SPINT1 (serine peptidase inhibitor, Kunitz type 1)
- CYP1A2 (cytochrome P450 family 1 subfamily A member 2)
- TLR3 (toll like receptor 3)
- PLAU (plasminogen activator, urokinase)
- CFC1 (cryptic, EGF-CFC family member 1)
- MMP2 (matrix metallopeptidase 2)
- STAT1 (signal transducer and activator of transcription 1)
- CXCR2 (C-X-C motif chemokine receptor 2)
- SRL (sarcalumenin)
- LAMC2 (laminin subunit gamma 2)
- ICAM1 (intercellular adhesion molecule 1)
- HPCAL1 (hippocalcin like 1)
- IGFBP1 (insulin like growth factor binding protein 1)
- IL4 (interleukin 4)
- HSP90AA1 (heat shock protein 90 alpha family class A member 1)
- CXCL8 (C-X-C motif chemokine ligand 8)
- SLC26A6 (solute carrier family 26 member 6)
- STAT6 (signal transducer and activator of transcription 6)
- ANGPT2 (angiopoietin 2)
- GHR (growth hormone receptor)
- MIR19B1 (microRNA 19b-1)
- TNF (tumor necrosis factor)
- TIMP1 (TIMP metallopeptidase inhibitor 1)
- IL32 (interleukin 32)
- CD68 (CD68 molecule)
- CBR4 (carbonyl reductase 4)
- CXCL10 (C-X-C motif chemokine ligand 10)
- HIF1A (hypoxia inducible factor 1 subunit alpha)
- CCN2 (cellular communication network factor 2)
- MIR499A (microRNA 499a)
- EGF (epidermal growth factor)
- MAPK1 (mitogen-activated protein kinase 1)
- ANGPT1 (angiopoietin 1)
- CASP1 (caspase 1)
- FOXA2 (forkhead box A2)
- FCGR3B (Fc gamma receptor IIIb)
- IFNG (interferon gamma)
- LY86-AS1 (LY86 antisense RNA 1)
- DNMT3A (DNA methyltransferase 3 alpha)
- VEGFA (vascular endothelial growth factor A)
- LMLN (leishmanolysin like peptidase)
- MIR200B (microRNA 200b)
- SOX17 (SRY-box transcription factor 17)
- FOXA3 (forkhead box A3)
- EPAS1 (endothelial PAS domain protein 1)
- SPP1 (secreted phosphoprotein 1)
- ERCC4 (ERCC excision repair 4, endonuclease catalytic subunit)
- INVS (inversin)
- XPNPEP1 (X-prolyl aminopeptidase 1)
- MAP3K8 (mitogen-activated protein kinase kinase kinase 8)
- TLR2 (toll like receptor 2)
- ABCB11 (ATP binding cassette subfamily B member 11)
- ADD3-AS1 (ADD3 antisense RNA 1)
- JAG1 (jagged canonical Notch ligand 1)
- CYP2B6 (cytochrome P450 family 2 subfamily B member 6)
- GPC1 (glypican 1)
- MMP7 (matrix metallopeptidase 7)
- CREB1 (cAMP responsive element binding protein 1)
- MIR145 (microRNA 145)
- IL33 (interleukin 33)

Gene set: Biliary Atresia
